MP_ABNORMAL_URINARY_BLADDER_PHYSIOLOGY
Mus musculus, MSigDB 2026.2.Mm, Mammalian Phenotype Ontology

any functional anomaly of the distensible musculomembranous organ that serves to collect and store urine excreted by the kidneys

Exact source: MP:0010386

Members (38):
- Actg2 (actin, gamma 2, smooth muscle, enteric)
- Aga (aspartylglucosaminidase)
- Ahr (aryl-hydrocarbon receptor)
- Cald1 (caldesmon 1)
- Cavin1 (caveolae associated 1)
- Cd209b (CD209b antigen)
- Chrm3 (cholinergic receptor, muscarinic 3, cardiac)
- Chrna3 (cholinergic receptor, nicotinic, alpha polypeptide 3)
- Chrnb4 (cholinergic receptor, nicotinic, beta polypeptide 4)
- Defb1 (defensin beta 1)
- Elp1 (elongator complex protein 1)
- Esr2 (estrogen receptor 2 (beta))
- Fbn1 (fibrillin 1)
- Grhpr (glyoxylate reductase/hydroxypyruvate reductase)
- Gstk1 (glutathione S-transferase kappa 1)
- Hgsnat (heparan-alpha-glucosaminide N-acetyltransferase)
- Hpse2 (heparanase 2)
- Htr3a (5-hydroxytryptamine (serotonin) receptor 3A)
- Id2 (inhibitor of DNA binding 2)
- Kcnma1 (potassium large conductance calcium-activated channel, subfamily M, alpha member 1)
- Krt7 (keratin 7)
- Maz (MYC-associated zinc finger protein (purine-binding transcription factor))
- Mep1a (meprin 1 alpha)
- Mocs2 (molybdenum cofactor synthesis 2)
- Myh11 (myosin, heavy polypeptide 11, smooth muscle)
- Naglu (alpha-N-acetylglucosaminidase (Sanfilippo disease IIIB))
- Neu1 (neuraminidase 1)
- Psap (prosaposin)
- Scara5 (scavenger receptor class A, member 5)
- Slc33a1 (solute carrier family 33 (acetyl-CoA transporter), member 1)
- Slc3a1 (solute carrier family 3, member 1)
- Slc5a2 (solute carrier family 5 (sodium/glucose cotransporter), member 2)
- Tac1 (tachykinin 1)
- Trpv4 (transient receptor potential cation channel, subfamily V, member 4)
- Upk1a (uroplakin 1A)
- Upk2 (uroplakin 2)
- Upk3a (uroplakin 3A)
- Zfyve26 (zinc finger, FYVE domain containing 26)
